# histone H3K56 deacetylase activity, NAD-dependent

Organism: Schizosaccharomyces pombe
Source: Gene Ontology annotations
Aspect: molecular function
Evidence codes: IMP mutant phenotype

Catalysis of the reaction: histone H3 N6-acetyl-L-lysine (position 56) + NAD+ + H2O = histone H3 L-lysine (position 56) + 2''-O-acetyl-ADP-D-ribose + nicotinamide. This reaction transfers an acetyl group attached to a lysine residue in H3K56 to NAD, producing nicotinamide.

Genes annotated directly (1):
- hst4 (histone deacetylase, Sirtuin family, NAD-dependent Hst4): enables, IMP (happens during mitotic S phase; part of DNA repair-dependent chromatin remodeling) PMID:18344406

Identifier: GO:0140765
Synonyms: NAD-dependent histone deacetylase activity (H3-K56 specific); NAD-dependent histone H3-K56 deacetylase activity; NAD-dependent histone H3K56 deacetylase activity
Parent terms: is a histone deacetylase activity, NAD-dependent; is a histone H3K deacetylase activity
